microRNA set: regulation of superoxide metabolic process (GO:0090322)
Species: Homo sapiens
Database: miEAA, GO Annotations mature

microRNAs (1):
hsa-miR-27b-3p
